Organism: Homo sapiens
Source: MSigDB 2026.2.Hs, GO biological process

Members (301):
PIP4P2, ITGAV, FCGR2C, LRP1, HFE, NEU3, ABL2, TSC2, PRKN, DAB2, NUMB, SYT17, NTF3, SNX12, AZU1, NOC4L, CCL19, ARRB1, SYT4, DLG4, ANKRD13B, LGALS3, RAC1, TNK2, SIRPB1,
WNT3A, USP46, TSG101, MTMR2, PRTN3, ROCK1, CALY, SERPINE1, FCGR2B, ANKRD13A, AP2M1, AHSG, APOA1, IL15RA, APOC2, MIR183, CAV1, MBL2, STAT3, SH3GL3, LDLRAP1, MAGI2, TAMALIN, TGM2, VTN,
PROM2, SGSM3, IQSEC3, SIRPA, PPP3CB, LYAR, C4B, WASL, RSPO1, CLU, AHI1, VAC14, FPR2, TBC1D5, LETMD1, SFTPD, ITGA2, HCK, SNAP91, MASP2, CLN3, RUBCN, B2M, HMGB1, CD22,
DGKD, CD300LF, PPP3CC, C2, EEF2K, CCDC32, FLOT1, MERTK, HIP1R, RAB27A, RUFY1, RAB4A, ABCA7, ARF1, ALOX15, MIR181B1, SYT7, MASP1, NCKAP1L, SCARB1, APLN, FGR, BTK, BIN1, STX1B,
FCN2, CFB, PACSIN2, EFNB2, DYSF, PYCARD, CD151, C4A, SUSD4, ADIPOQ, GAS6, APOA2, PCSK9, PIP5K1C, STON2, RIT2, APOC1, ABCA13, CD14, ARRB2, RALA, C3, F2RL1, ACTG1, USH1G,
MDM2, IFNG, AAK1, ARC, ACTB, IL4, SMAP1, IL2RG, EPHA3, MKLN1, APPL1, MYLK, CALM3, PTPN1, SRC, CCL2, SLC11A1, SMPD1, ARFGAP1, APPL2, ANXA2, AP2B1, APELA, PRKACA, CAMK1D,
AXL, SELE, FMR1, ARAP1, ZFYVE16, LILRB1, ANGPT1, NEDD4L, LRPAP1, PRKD1, WDR54, DKK1, FCGR1BP, STAP1, SLC17A7, EHD4, CALR, PTPRC, CD63, IL15, TFR2, MCTP1, ANO6, CD177, RABEP1,
UBQLN2, VEGFA, CDH13, RACK1, CD5L, APP, SYT1, IQSEC1, PLCG2, ITSN1, NRG1, ATAD1, LPAR1, GSG1L, ABL1, SNX3, TF, NCDN, ABCA2, PICALM, ANKFY1, APOC3, SNCA, DRD4, CD47,
APLNR, CLIP3, MIR185, SPACA3, CFP, SYK, SGIP1, RAB4B, TULP1, CLEC7A, CBLL1, ATXN2, ANKRD13D, BICD1, SNX9, PIK3CB, CDC42, STON1, TOR1A, GPC3, ARF6, SNX17, TREM2, HAMP, APOA5,
RUFY2, DTNBP1, APOE, RAP1A, PLLP, NLGN1, CYBA, MIR199A1, MYO18A, RNF216, RAB31, IL2RB, HIP1, NECAB2, MIR205, PICK1, FCN3, CCR7, IQSEC2, DRD2, DLL1, PPT1, ARPC3, OPHN1, PACSIN3,
VPS28, LMAN2, CBL, PLA2G5, SYT11, NR1H3, SIRPG, PPP3R1, PLSCR1, MIR20A, SPHK1, RAB21, ITGB3, H1-1, DGKQ, MIR27B, SOD1, TUB, FCGR2A, FCN1, COLEC11, GREM1, LRSAM1, GATA2, TGFB1,
MIR17, EGF, TLR2, CAV3, BMP2K, SCAMP5, FCGR1A, PACSIN1, SNX33, INSR, CSK, PTPRJ, PARK7, COLEC10, UNC119, DOCK2, RIN3, AP2S1, HPCA, SDCBP, NR1H2, SFRP4, CD300A, USP6, LRRK2,
CCL21

Gene set: GOBP_REGULATION_OF_ENDOCYTOSIS
regulation of endocytosis
Exact source: GO:0030100
